Organism: Xenopus laevis
Source: Alliance of Genome Resources disease annotations
Evidence codes: IEA electronic annotation

Associated genes (2):
- trpv4.S (transient receptor potential cation channel, subfamily V, member 4 S homeolog): implicated via orthology, IEA based on TRPV4 (Hsa)
- trpv4.L (transient receptor potential cation channel, subfamily V, member 4 L homeolog): implicated via orthology, IEA based on TRPV4 (Hsa)

Disease: autosomal dominant distal hereditary motor neuronopathy 8
An autosomal dominant distal hereditary motor neuronopathy that is characterized by congenital, non-progressive, predominantly distal, lower limb muscle weakness and atrophy with variable severity that has material basis in heterozygous mutation in the TRPV4 gene on 12q24.11.
Identifier: DOID:0111215
Synonyms: autosomal dominant benign distal spinal muscular atrophy; autosomal dominant congenital benign spinal muscular atrophy; congenital benign spinal muscular atrophy with contractures; congenital nonprogressive distal spinal muscular atrophy; congenital nonprogressive spinal muscular atrophy; DHMN8
Parent terms: is a autosomal dominant distal hereditary motor neuronopathy
